# combined oxidative phosphorylation deficiency 10

Organism: Danio rerio
Source: Alliance of Genome Resources disease annotations
Evidence codes: IEA electronic annotation

A combined oxidative phosphorylation deficiency characterized by hypertrophic cardiomyopathy and lactic acidosis that has material basis in homozygous or compound heterozygous mutation in the MTO1 gene on chromosome 6q13.

Associated genes (1):
- mto1 (mitochondrial tRNA translation optimization 1): implicated via orthology, IEA based on MTO1 (Hsa)

Identifier: DOID:0111480
Synonyms: COXPD10; infantile hypertrophic mitochondrial cardiomyopathy, and lactic acidosis; mitochondrial hypertrophic cardiomyopathy with lactic acidosis due to MTO1 deficiency; MTO1-RELATED CONDITION
Parent terms: is a autosomal recessive disease; is a combined oxidative phosphorylation deficiency
